GO term: positive regulation of DNA recombination
Species: Sus scrofa
Database: Gene Ontology annotations
Description: Any process that activates or increases the frequency, rate or extent of DNA recombination.
Identifier: GO:0045911
Synonyms: up regulation of DNA recombination; up-regulation of DNA recombination; upregulation of DNA recombination
Parent terms: is a regulation of DNA recombination; is a positive regulation of DNA metabolic process
Regulates: positively regulates DNA recombination
Child terms with annotated genes: positive regulation of reciprocal meiotic recombination (2); positive regulation of isotype switching (15); positive regulation of double-strand break repair via homologous recombination (32)
Aspect: biological process
Evidence codes: IEA electronic annotation

Genes annotated directly (1):
- ZCWPW1 (zinc finger CW-type and PWWP domain containing 1): involved in, IEA

Further genes annotated to more specific terms (48):
- ACTB (actin beta)
- ACTL6A (actin like 6A)
- ARID2 (AT-rich interaction domain 2)
- ATM (ATM serine/threonine kinase)
- BRD8 (bromodomain containing 8)
- CLCF1 (cardiotrophin like cytokine factor 1)
- CREBBP (CREB binding protein)
- DMAP1 (DNA methyltransferase 1 associated protein 1)
- EP400 (E1A binding protein p400)
- EPC2 (enhancer of polycomb homolog 2)
- FANCB (FA complementation group B)
- FUS (FUS RNA binding protein)
- HDGFL2 (HDGF like 2)
- HELQ (helicase, POLQ like)
- HMCES (5-hydroxymethylcytosine binding, ES cell specific)
- ING3 (inhibitor of growth family member 3)
- KAT5 (lysine acetyltransferase 5)
- KMT5C (lysine methyltransferase 5C)
- MAD2L2 (mitotic arrest deficient 2 like 2)
- MBTD1 (mbt domain containing 1)
- MEAF6 (MYST/Esa1 associated factor 6)
- MORF4L2 (mortality factor 4 like 2)
- MRGBP (MRG domain binding protein)
- MSH2 (mutS homolog 2)
- PARP1 (poly(ADP-ribose) polymerase 1)
- PAXIP1 (PAX interacting protein 1)
- PELI1 (pellino E3 ubiquitin protein ligase 1)
- PIAS4 (protein inhibitor of activated STAT 4)
- PMS2 (PMS1 homolog 2, mismatch repair system component)
- RAD51AP1 (RAD51 associated protein 1)
- RIF1 (replication timing regulatory factor 1)
- RNF8 (ring finger protein 8)
- SHLD1 (shieldin complex subunit 1)
- SHLD2 (shieldin complex subunit 2)
- SHLD3 (shieldin complex subunit 3)
- SKP2 (S-phase kinase associated protein 2)
- TFRC (transferrin receptor)
- TGFB1 (transforming growth factor beta 1)
- TIMELESS (timeless circadian regulator)
- TNFSF13 (TNF superfamily member 13)
- TP53BP1 (tumor protein p53 binding protein 1)
- UCHL3 (ubiquitin C-terminal hydrolase L3)
- VPS72 (vacuolar protein sorting 72 homolog)
- WAS (WASP actin nucleation promoting factor)
- WDR48 (WD repeat domain 48)
- WRAP53 (WD repeat containing antisense to TP53)
- YEATS4 (YEATS domain containing 4)
- ZNF605 (zinc finger protein 605)
